SLC25A43
Homo sapiens, miEAA, miRTarBase mature

microRNAs (37):
hsa-miR-10a-5p, hsa-miR-10b-5p, hsa-miR-1225-3p, hsa-miR-1233-3p, hsa-miR-1265, hsa-miR-339-5p, hsa-miR-3605-5p, hsa-miR-3667-5p, hsa-miR-431-5p, hsa-miR-4421, hsa-miR-451b, hsa-miR-4696, hsa-miR-4722-5p, hsa-miR-4725-5p, hsa-miR-520f-5p, hsa-miR-526b-5p, hsa-miR-542-3p, hsa-miR-548ac, hsa-miR-548ae-3p, hsa-miR-548ah-3p, hsa-miR-548aj-3p, hsa-miR-548am-3p, hsa-miR-548aq-3p, hsa-miR-548bb-3p, hsa-miR-548d-3p,
hsa-miR-548h-3p, hsa-miR-548j-3p, hsa-miR-548x-3p, hsa-miR-548z, hsa-miR-5699-3p, hsa-miR-593-3p, hsa-miR-6165, hsa-miR-6501-3p, hsa-miR-6807-5p, hsa-miR-6818-3p, hsa-miR-6894-5p, hsa-miR-6895-3p
